Phenotype: resistance to chemicals: increased (dideuterium oxide)
Species: Saccharomyces cerevisiae S288C
Database: Saccharomyces Genome Database phenotype annotations
Parent terms: is a resistance to chemicals: increased

Genes whose perturbation gives this phenotype (1):
- SSA3 (Hsp70 family ATPase SSA3): overexpression, classical genetics PMID:12808289
